# MAPK6 (mitogen-activated protein kinase 6)

Organism: Homo sapiens
Source: KEA3, prePPI library
Content: binding partners predicted by PrePPI

Interacting proteins (810):
A2M, AAK1, ABI1, ABL2, ABTB2, ACAP2, ACBD6, ACTG1, ACTR1B, ACVR1, ACVR1B, ACVR1C, ACVR2A, ACVR2B, AKT1, AKT3, AMPH, ANAPC4, ANAPC5, ANK3, ANKEF1, ANKHD1, ANKIB1, ANKK1, ANKLE2,
ANKMY2, ANKRA2, ANKRD10, ANKRD11, ANKRD12, ANKRD13A, ANKRD13C, ANKRD17, ANKRD22, ANKRD26, ANKRD28, ANKRD34A, ANKRD34C, ANKRD37, ANKRD44, ANKRD46, ANKRD49, ANKRD50, ANKRD52, ANKRD6, ANKRD63, ANKRD9, APBA2, APOA1, APP,
ARAF, ARHGDIA, ARPC3, ASB14, ASB16, ASB3, ASB6, ASB7, ASB8, ATG16L1, ATG9A, ATP1B1, ATP5PF, ATRX, AURKA, AURKB, AXIN1, AXL, BAG6, BAIAP2L1, BARD1, BARX1, BBS10, BCCIP, BCL3,
BCOR, BCR, BLK, BMPR1A, BMPR1B, BMPR2, BMX, BRAF, BRCA1, BRSK2, BUB1B, BZW1, CA1, CA12, CAB39L, CALR, CALU, CAMK1, CAMK1D, CAMK2A, CAMK2D, CAMKK1, CAMKK2, CAPRIN1, CASK,
CASP6, CASP8, CCNA2, CCNB1, CCNB2, CCNC, CCND1, CCND2, CCND3, CCNE1, CCNE2, CCNF, CCNG1, CCNG2, CCNI, CCNJ, CCNK, CCNL1, CCNP, CCNT1, CCNT2, CCNY, CCNYL1, CCT3, CDC42BPA,
CDC42BPB, CDC42BPG, CDC7, CDH13, CDK1, CDK11A, CDK11B, CDK12, CDK13, CDK14, CDK15, CDK16, CDK17, CDK18, CDK2, CDK20, CDK3, CDK4, CDK5, CDK5R1, CDK6, CDK7, CDK8, CDK9, CDKL1,
CDKL2, CDKL3, CDKL4, CDKL5, CDKN2A, CERS1, CFAP298, CFL1, CHEK1, CHEK2, CHUK, CILK1, CIP2A, CIT, CLIP4, CLK1, CLK2, CLK3, CLK4, CLTC, CNPPD1, CNTN1, CNTRL, COPB1, COPB2,
COPS4, COPS6, CORO1C, CRELD2, CRKL, CSE1L, CSK, CSNK1A1, CSNK1D, CSNK1E, CSNK1G1, CSNK1G2, CSNK1G3, CSNK2A1, CSNK2A2, CSNK2A3, CTNNB1, CTR9, CUL3, CUL4A, CYRIB, CYTH2, DAPK1, DAPK3, DBN1,
DCAF13, DCLK1, DCLK2, DCTN2, DDOST, DDR1, DDR2, DDX3X, DEDD, DGKZ, DIPK2A, DKC1, DMPK, DNAJC28, DPPA4, DR1, DST, DSTYK, DTL, DYNC1I2, DYNC2I2, DYRK1A, DYRK1B, DYRK2, DYRK3,
DZANK1, EDF1, EEF1A2, EEF1D, EFCAB7, EGFR, EGLN3, EIF1, EIF2AK1, EIF2AK2, EIF2AK3, EIF2AK4, EIF2S1, EIF2S3, EIF3C, EIF4A1, ELAVL1, ELOF1, EMD, EML4, EML5, EP300, EPHA1, EPHA2, EPHA4,
EPHA5, EPHA6, EPHA7, EPHA8, EPHB2, EPHB6, ERBB2, ERN1, ERN2, ESYT2, ETNK1, EZR, FBXL16, FBXW11, FEM1A, FEM1B, FEM1C, FER, FES, FGFR1, FGFR2, FGFR3, FGFR4, FKBP1A, FKBP4,
FKBP5, FOXO3, FRK, FUT8, FXYD3, FYN, GABPB1, GALNT7, GAPDH, GATA1, GLRX3, GLS, GNA12, GNA13, GNA15, GNAI3, GNAS, GNB1, GNB4, GORASP1, GPX1, GRB2, GRK1, GRK2, GRK3,
GRK4, GRK5, GRK6, GRK7, GRSF1, GSK3A, GSK3B, GSKIP, GTF2B, HACE1, HACL1, HAUS2, HDAC11, HDAC2, HECTD1, HERC2, HIP1, HIPK1, HIPK2, HIPK3, HIRA, HNRNPA0, HNRNPA2B1, HNRNPC, HNRNPD,
HNRNPH1, HNRNPH3, HNRNPK, HNRNPM, HSP90AA1, HSP90AB1, HSP90B1, HSPA4, HSPA5, HSPA9, HSPD1, IBTK, IDH3B, IGF1R, IKBKB, ILK, INS, INSRR, INTS2, INVS, IRAK1, IRAK2, IRAK4, IRS1, IRS2,
ITGB3BP, ITK, ITSN1, JAK1, JAK2, JAK3, JUNB, KALRN, KATNB1, KDSR, KIDINS220, KIT, KLC1, KNSTRN, KSR1, KSR2, LARP4, LATS1, LATS2, LIMK1, LIMK2, LMTK1, LMTK2, LPXN, LRRK1,
LRRK2, LYN, LYPLA1, MAK, MALT1, MAP2K1, MAP2K2, MAP2K3, MAP2K4, MAP2K5, MAP2K6, MAP2K7, MAP3K1, MAP3K10, MAP3K11, MAP3K12, MAP3K13, MAP3K14, MAP3K19, MAP3K2, MAP3K20, MAP3K21, MAP3K3, MAP3K4, MAP3K5,
MAP3K6, MAP3K7, MAP3K8, MAP4K1, MAP4K2, MAP4K3, MAP4K4, MAP4K5, MAPK1, MAPK10, MAPK11, MAPK12, MAPK13, MAPK14, MAPK4, MAPK6, MAPK8, MAPK8IP1, MAPK8IP3, MAPK9, MAPKAPK2, MAPKAPK5, MAPRE1, MARK1, MARK2,
MARK3, MARK4, MASP1, MAST1, MAST2, MAST3, MAST4, MASTL, MATK, MBIP, MBOAT7, MCM3, MDK, MELK, MET, METTL17, METTL2A, MGAT1, MIB1, MINK1, MIPEP, MKNK1, MKNK2, MOK, MON1A,
MOS, MPHOSPH8, MRPS10, MTG2, MTPN, MYBL2, MYLK, MYLK3, MYOZ3, MZB1, NAT9, NAXE, NCK1, NDUFS6, NECTIN2, NEDD1, NEK1, NEK11, NEK2, NEK3, NEK4, NEK5, NEK6, NEK7, NEK8,
NEK9, NELFB, NEURL4, NFKB1, NFKBIA, NFKBIB, NFKBID, NFKBIZ, NIFK, NIM1K, NLK, NOL4, NOTCH1, NOTCH2, NRARP, NRBP1, NRIP1, NRXN2, NUAK1, NUAK2, NUDCD2, NUDT12, NUDT5, NUF2, OBI1,
ORC6, OS9, OSTF1, OXSR1, P4HA1, PABPC1, PAFAH1B1, PAK1, PAK2, PAK3, PAK4, PAK5, PAK6, PALS1, PASK, PBK, PDCD6IP, PDGFRA, PDGFRB, PDIK1L, PDLIM1, PDPK1, PEA15, PEAK1, PEX13,
PHACTR3, PHC2, PHGDH, PHIP, PHKG2, PIH1D1, PIK3R4, PIM1, PIM2, PIM3, PKN1, PKN2, PKN3, PLA2G6, PLEKHM1, PLK1, PLK2, PLK3, PLK4, PLK5, PLRG1, PLSCR1, PNCK, POMK, PPBP,
PPP1CB, PPP1CC, PPP1R12A, PPP1R2, PPP1R27, PPP1R7, PPP2CA, PPP2R1A, PPWD1, PRAG1, PRKAA1, PRKAA2, PRKAB1, PRKACA, PRKACB, PRKAR1A, PRKAR2A, PRKCA, PRKCB, PRKCD, PRKCE, PRKCG, PRKCH, PRKCI, PRKCQ,
PRKCZ, PRKD1, PRKD2, PRKD3, PRKG1, PRKG2, PRKX, PRP4K, PRPF38A, PSAT1, PSIP1, PSKH1, PSKH2, PSMA7, PSMD1, PSMD10, PTK2, PTK2B, PTK6, PTP4A1, PTP4A2, PTPMT1, PTPN11, PXK, RAB18,
RAB2A, RAB31, RACK1, RAD23B, RAF1, RAI14, RANBP2, RANBP9, RAP1GAP, RARA, RB1, RB1CC1, RBL1, RBM18, RBM27, RCOR1, REPS1, RET, RGS19, RIOK1, RIOK2, RIOK3, RIPK1, RIPK2, RIPK3,
RIPK4, RNASEL, RND3, ROCK1, ROCK2, RPL10, RPS6KA1, RPS6KA2, RPS6KA3, RPS6KA4, RPS6KA6, RPS6KB1, RPS6KC1, RPS6KL1, RRAGC, RRP7A, RSKR, RYK, SBK2, SCYL1, SCYL2, SCYL3, SEPTIN3, SEPTIN5, SERPINA4,
SFN, SGK1, SGK3, SHC1, SIK1, SIK2, SIK3, SLC20A1, SLC25A24, SLC41A3, SLF1, SLK, SMAD6, SMPD3, SMS, SNAPC4, SNRK, SNW1, SNX1, SOCS3, SOCS4, SOWAHC, SPG7, SPOPL, SPRR2D,
SPTAN1, SPTBN1, SQSTM1, SRC, SRP9, SRPK1, SRPK2, SRPRB, SRSF5, STAT1, STK11, STK17A, STK17B, STK24, STK25, STK26, STK3, STK31, STK32B, STK32C, STK33, STK35, STK36, STK38, STK38L,
STK39, STK4, STK40, STRADA, STRADB, STRAP, STX7, STYK1, SUMO1, SUMO2, SUSD4, SYNCRIP, TAF5, TANC1, TANC2, TAOK1, TAOK2, TAOK3, TARS1, TASOR2, TBC1D31, TBCK, TBK1, TBL1X, TBL1XR1,
TDP2, TEC, TESK2, TEX14, TFG, TGFBR1, TGFBR2, THAP4, THOC3, TLK1, TLK2, TNIK, TNKS, TNKS2, TNNI3K, TOR1AIP1, TP53BP2, TP53RK, TPI1, TRAF6, TRIB1, TRIB3, TRIM28, TRIM37, TRPC1,
TSSK1B, TSSK2, TSSK3, TSSK4, TSSK6, TTBK1, TTBK2, TTK, TUBA1A, TWF1, UACA, UBA52, UBA6, UBE2L3, UBE3A, UBR2, UHMK1, ULK1, ULK2, ULK3, URB1, USP7, UTP15, UTP18, VCP,
VPS26C, VRK2, VRK3, WDR11, WDR12, WDR26, WDR33, WDR43, WDR44, WDR47, WDR48, WDR53, WDR70, WDR76, WEE1, WFS1, WNK1, WNK2, WWC1, XPO1, YES1, YWHAB, YWHAE, YWHAG, YWHAQ,
YWHAZ, ZDHHC17, ZEB2, ZNF133, ZNF205, ZNF331, ZNF579, ZNF600, ZNF671, ZNF775
